Organism: Homo sapiens
Source: ChEA3, ARCHS4 co-expression library
Content: the 300 genes whose expression follows the factor's most closely across public RNA-seq samples

Co-expressed genes (300):
FRA10AC1, GNB2, RAB1B, RAB5C, NUCB1, SDF4, GRINA, LRP10, ISY1-RAB43, APH1A, CFL1, RAB35, WDR1, GNAI2, INTU, MOGS, SEC61A1, PTPA, ANXA6, PNPLA6, AKT1, SZRD1, MMS22L, ZBTB7B, CORO1B,
CAPNS1, DNAJC5, SH3BP5L, FLII, OGFR, ATXN7L3, PPP1R9B, CLPTM1, LASP1, CENPB, NELFB, RPAP2, MINK1, TFE3, PKN1, ANXA11, OAZ1, TAOK2, CAPN1, SBNO2, TRAF7, EIF4E, HELLS, MVP, SCYL1,
TLE5, MAP2K2, AP1S1, P4HB, RPS6KA4, PRKACA, LCLAT1, CFAP69, SRSF10, GANAB, ZYX, NIBAN2, RXRA, TIGD1, ARHGDIA, MGAT4B, LAMP1, GIPC1, NOP58, ODF2L, RPAIN, NACC1, UPF1, EIF4H, TNFRSF1A,
SRRM1, PGAP6, ZBTB8A, USP5, FBXW5, RGPD5, SHPRH, CSK, TMEM259, YKT6, DRAP1, MGAT1, SRSF6, CHPF2, DVL1, ESRRA, PRKCSH, MORF4L1, DGCR2, ZNF519, RNF167, CDC37L1, CANT1, HMGB1, PFKL,
ZNF738, INPPL1, NKTR, ZNF431, OGDH, ARAP1, IMPDH1, PPP1R18, BAG6, TLN1, ZNF891, BPTF, PXN, SEPTIN9, CTDSP1, TPD52L2, EHBP1L1, MRPL42, LMF2, PPP6R1, CAPZB, ZNF865, EFHD2, HLA-A, TNRC6B,
MYH9, CSNK1G2, MDM4, RNH1, AP2M1, NFE2L1, VASP, TMEM33, WDTC1, PHIP, MYO1C, SRSF3, ADAM15, CEP95, ANAPC2, SBF1, MIPOL1, SSB, PPP1R12C, AEBP2, TOR1AIP2, ZNF37A, SCAF1, SREK1, ERF,
BSG, NXNL2, TCERG1, SNRPD1, GRN, CHMP1A, ASB3, CD151, RBM28, PLEKHM2, FRK, BCLAF1, FAM133B, MPV17L, CYBA, NASP, ABHD17A, RARA, PSAP, SLC16A3, NADK, FAM228B, DAPK3, RRP15, DNM2,
ESYT1, UCHL5, RPN1, TBC1D9B, FUBP1, PLXNB2, SLC38A10, CTDNEP1, SUN2, ATAD5, SMARCD2, CIC, PCNX3, PFN1, CCDC169, INTS1, TWF2, RBM25, STAT6, BTBD2, ZNF621, ATP6V0C, CCDC122, ARID2, RALY,
FURIN, CLN5, TSC22D4, SH3BP1, PKM, ZNF121, ZNF850, SURF4, HTN1, WNK3, TMEM184B, MSN, TMED9, NAP1L1, PHC2, ARHGEF2, KIAA1586, CHTF8, AP2A1, GLB1L3, XRCC2, AKAP9, FBRS, ACADVL, NDST1,
TRA2A, KLF16, ARF3, DNASE1L1, ERGIC1, NAPA, U2AF2, CHMP4B, MTCH1, PDS5B, TMEM63B, TRA2B, ZDHHC5, KNOP1, USP19, FLNA, NAA15, PLEKHA5, GRK6, RANBP17, TRIM25, ARHGEF18, PITPNM1, MAPKAPK2, GAA,
ELOVL6, MAPK1IP1L, CARF, DPP7, ADAMTSL3, TMBIM1, MBOAT7, CEBPB, KIAA1328, TMEM212, SIRPA, PCDHA4, TSPO, PIP5K1C, ZNF562, TAGLN2, MARK2, AP1B1, ZNF667, LSM12, TUT4, GRK2, CLTB, SFPQ, FSIP2,
EXOSC6, COPG1, SLC4A2, RPS6KA1, KCNV1, IRAK1BP1, IRAK1, KIAA2013, SMG5, ZNF814, ZNF37BP, FASTK, U2SURP, ANKRD36, ASTN2, ZER1, SLC2A4RG, RAPGEF1, EHD1, TYW5, SNRPF, PPP1CB, SUGT1, THOC2, PRPF40A

Transcription factor: ZNF326 (zinc finger protein 326)
